Organism: Danio rerio
Source: Gene Ontology annotations
Aspect: biological process
Evidence codes: IBA biological aspect of ancestor; IEA electronic annotation

Genes annotated directly (2):
- vma21: involved in, IEA; IBA
- vma22: involved in, IEA

GO term: vacuolar proton-transporting V-type ATPase complex assembly
The aggregation, arrangement and bonding together of a vacuolar proton-transporting V-type ATPase complex, proton-transporting two-sector ATPase complex that couples ATP hydrolysis to the transport of protons across the vacuolar membrane.
Identifier: GO:0070072
Parent terms: is a proton-transporting V-type ATPase complex assembly
